lipoprotein localization
Homo sapiens, Harmonizome dataset GO Biological Process Annotations 2025

Any process in which a lipoprotein is transported to, or maintained in, a specific location. (Gene Ontology, GO_0044872)

Link: http://amigo.geneontology.org/amigo/term/GO:0044872
Set type: biological process
Association: gene-biological process associations from curated gene annotations
Measurement: association by literature curation

Genes (16):
ZDHHC17, UNC119B, UNC119, ZDHHC3, MIA3, CD36, VMP1, APOB, PPARG, SAR1A, PRKCB, SAR1B, SURF4, PREB, CFAP73, C1D
